# basioccipital cartilage condensation

Organism: Mus musculus
Source: Alliance of Genome Resources curated wild-type expression
Aspect: anatomical structure

Genes expressed here (12):
- Tbx15 (T-box 15): (TS22, RNA in situ) PMID:15652702
- Ptp4a1 (protein tyrosine phosphatase 4a1): (TS22, RNA in situ) PMID:10194868
- Arsi (arylsulfatase i): (TS22, RNA in situ) PMID:20503373
- Sulf2 (sulfatase 2): (TS22, RNA in situ) PMID:20503373
- Fancc (Fanconi anemia, complementation group C): (TS22, RNA in situ) PMID:8789444
- Mmp13 (matrix metallopeptidase 13): (TS22, RNA in situ) PMID:7669731
- Esr1 (estrogen receptor 1 (alpha)): (TS22, immunohistochemistry) PMID:18513276
- Noa1 (nitric oxide associated 1): (TS22, RNA in situ) PMID:16380119
- Bmp2 (bone morphogenetic protein 2): (TS22, RNA in situ) PMID:17066377
- Ofcc1 (orofacial cleft 1 candidate 1): (TS22, RNA in situ) PMID:19766735
- Col10a1 (collagen, type X, alpha 1): (TS22, RNA in situ) PMID:20515681
- Gal (galanin and GMAP prepropeptide): (TS22, immunohistochemistry) PMID:19263439

Identifier: EMAPA:18337
Parent terms: is a chondrocranium cartilage condensation; part of chondrocranium
